# ICD10:K8

Organism: Homo sapiens
Source: DISEASES (Jensen lab), knowledge channel; confidence from 1 to 5

Genes annotated directly: confidence 4, UniProtKB-KW (15):
- MYO5B (myosin VB)
- AMACR (alpha-methylacyl-CoA racemase)
- ZFYVE19 (zinc finger FYVE-type containing 19)
- PSKH1 (protein serine kinase H1)
- TJP2 (tight junction protein 2)
- HSD3B7 (hydroxy-delta-5-steroid dehydrogenase, 3 beta- and steroid delta-isomerase 7)
- SEMA7A (semaphorin 7A (JohnMiltonHagen blood group))
- SLC25A13 (solute carrier family 25 member 13)
- VPS50 (VPS50 subunit of EARP/GARPII complex)
- SLC51A (solute carrier family 51 member A)
- AKR1D1 (aldo-keto reductase family 1 member D1)
- VPS33B (VPS33B late endosome and lysosome associated)
- CYP7B1 (cytochrome P450 family 7 subfamily B member 1)
- USP53 (ubiquitin specific peptidase 53)
- KIF12 (kinesin family member 12)

Genes annotated directly: confidence 5, MedlinePlus (35):
- ABCC2 (ATP binding cassette subfamily C member 2)
- ARAF (A-Raf proto-oncogene, serine/threonine kinase)
- ARID1A (AT-rich interaction domain 1A)
- BAP1 (BRCA1 associated deubiquitinase 1)
- BRAF (B-Raf proto-oncogene, serine/threonine kinase)
- BRCA1 (BRCA1 DNA repair associated)
- BRCA2 (BRCA2 DNA repair associated)
- CDK6 (cyclin dependent kinase 6)
- EGFR (epidermal growth factor receptor)
- ERBB3 (erb-b2 receptor tyrosine kinase 3)
- FGFR2 (fibroblast growth factor receptor 2)
- GNAS (GNAS complex locus)
- IDH1 (isocitrate dehydrogenase (NADP(+)) 1)
- IDH2 (isocitrate dehydrogenase (NADP(+)) 2)
- KMT2C (lysine methyltransferase 2C)
- KRAS (KRas proto-oncogene, GTPase)
- LAMA2 (laminin subunit alpha 2)
- MET (MET proto-oncogene, receptor tyrosine kinase)
- NDC80 (NDC80 kinetochore complex component)
- NF1 (neurofibromin 1)
- NRAS (NRAS proto-oncogene, GTPase)
- PBRM1 (polybromo 1)
- PCDHA13 (protocadherin alpha 13)
- PEG3 (paternally expressed 3)
- PIK3CA (phosphatidylinositol-4,5-bisphosphate 3-kinase catalytic subunit alpha)
- PTEN (phosphatase and tensin homolog)
- PTPN3 (protein tyrosine phosphatase non-receptor type 3)
- RADIL (Rap associating with DIL domain)
- RB1 (RB transcriptional corepressor 1)
- RNF43 (ring finger protein 43)
- ROBO2 (roundabout guidance receptor 2)
- SMAD4 (SMAD family member 4)
- TERT (telomerase reverse transcriptase)
- TP53 (tumor protein p53)
- TSC1 (TSC complex subunit 1)

Genes annotated directly: confidence 5, MedlinePlus | confidence 4, UniProtKB-KW (4):
ABCB11 ABCB4 ATP8B1 NR1H4
